GO term: phospholipid translocation
Species: Macaca mulatta
Database: Gene Ontology annotations
Description: The movement of a phospholipid molecule from one leaflet of a membrane bilayer to the opposite leaflet.
Identifier: GO:0045332
Parent terms: is a phospholipid transport; is a lipid translocation
Child terms with annotated genes: plasma membrane phospholipid scrambling (21); lysophospholipid translocation (1); aminophospholipid translocation (3)
Aspect: biological process
Evidence codes: IBA biological aspect of ancestor; IEA electronic annotation

Genes annotated directly (4):
- ABCB4 (ATP binding cassette subfamily B member 4): involved in, IEA; IBA
- ATP11C (ATPase phospholipid transporting 11C): involved in, IEA; IBA
- ATP8B1 (ATPase phospholipid transporting 8B1): involved in, IBA; IEA
- CDC50A (cell division cycle 50 P4-ATPase accessory subunit A): involved in, IBA; IEA

Genes annotated directly: involved in, IBA (17):
- ATP11A (ATPase phospholipid transporting 11A)
- ATP9A (ATPase phospholipid transporting 9A (putative))
- SLC66A2 (solute carrier family 66 member 2)
- ATP10B (ATPase phospholipid transporting 10B (putative))
- ATP9B (ATPase phospholipid transporting 9B (putative))
- CDC50B (cell division cycle 50 P4-ATPase accessory subunit B)
- ANO5 (anoctamin 5)
- ATP8A2 (ATPase phospholipid transporting 8A2)
- ATP8B2 (ATPase phospholipid transporting 8B2)
- ATP10A (ATPase phospholipid transporting 10A (putative))
- ATP8B3 (ATPase phospholipid transporting 8B3)
- ATP11B (ATPase phospholipid transporting 11B (putative))
- ANO4 (anoctamin 4)
- ATP8A1 (ATPase phospholipid transporting 8A1)
- ATP8B4 (ATPase phospholipid transporting 8B4 (putative))
- ATP10D (ATPase phospholipid transporting 10D (putative))
- ANO3 (anoctamin 3)

Genes annotated directly: involved in, IEA (7):
ABCA1, ABCA4, ABCA7, ABCB1, ABCC1, ANO6, VDAC2

Further genes annotated to more specific terms (19):
ANO7, ATG9A, ATG9B, LOC100425888, LOC715778, MFSD2A, P2RX7, PLSCR1, PLSCR2, PLSCR3, PLSCR4, PLSCR5, SERINC3, SERINC5, TRPC5, VMP1, XKR4, XKR7, XKR8
